Organism: Xenopus laevis
Source: Alliance of Genome Resources disease annotations
Evidence codes: IEA electronic annotation

Associated genes (2):
- plce1.L (phospholipase C epsilon 1 L homeolog): implicated via orthology, IEA based on PLCE1 (Hsa)
- plce1.S (phospholipase C epsilon 1 S homeolog): implicated via orthology, IEA based on PLCE1 (Hsa)

Disease: nephrotic syndrome type 3
A familial nephrotic syndrome characterized by early childhood onset, steroid restance and diffuse mesangial sclerosis in most patients that has material basis in homozygous or compound heterozygous mutation in the PLCE1 gene on chromosome 10q23.
Identifier: DOID:0080382
Synonyms: early-onset nephrotic syndrome type 3; NPHS3; PLCE1-related condition
Parent terms: is a autosomal recessive disease; is a familial nephrotic syndrome
